Organism: Homo sapiens
Source: Harmonizome dataset HMDB Metabolites of Enzymes
Set type: metabolite
Association: protein-metabolite associations by manual literature curation
Measurement: association by literature curation

Genes (42):
ABHD4 ATP10A ATP10B ATP10D ATP11A ATP11B ATP11C ATP8A1 ATP8A2 ATP8B1 ATP8B2 ATP8B3 ATP8B4 ATP9A CEPT1 NAPEPLD PEBP1 PEBP4 PEMT PISD PLA2G10 PLA2G12B PLA2G1B PLA2G2D PLA2G2E
PLA2G2F PLA2G3 PLA2G4A PLA2G4B PLA2G5 PLA2G6 PLD1 PLD2 PLD3 PLD4 PLSCR1 PLSCR2 PLSCR3 PLSCR4 PLSCR5 PLTP SELENOI

Set: PE(20:5(5Z,8Z,11Z,14Z,17Z)/20:3(5Z,8Z,11Z))
Link: http://www.hmdb.ca/metabolites/HMDB09463
